Phenotype: normal cellular response to calcium starvation
Species: Schizosaccharomyces pombe
Database: PomBase single-locus phenotype annotations
Description: A cellular response phenotype observed in the vegetative growth phase of the life cycle in which the cellular response to calcium starvation is normal (i.e. indistinguishable from wild type).
Identifier: FYPO:0001202
Synonyms: normal cellular response to calcium depletion; normal cellular response to calcium deprivation; normal cellular response to calcium ion starvation; normal cellular response to calcium starvation during vegetative growth
Parent terms: is a normal cellular response to stress during vegetative growth

Genes whose perturbation gives this phenotype (1):
- yam8 (plasma membrane stretch-activated calcium ion channel Yam8): ehs1-1 (amino_acid_mutation, Not assayed or wild type, cell growth assay) PMID:11016847
